GO term: lung morphogenesis
Species: Danio rerio
Database: Gene Ontology annotations
Description: The process in which the anatomical structures of the lung are generated and organized.
Identifier: GO:0060425
Parent terms: is a animal organ morphogenesis; part of lung development
Aspect: biological process
Evidence codes: ISS sequence or structural similarity

Genes annotated directly (1):
- tcf21 (transcription factor 21): involved in, ISS
